Organism: Homo sapiens
Source: Probes & Drugs

Targets (6):
- MET (MET proto-oncogene, receptor tyrosine kinase): biochemical pActivity 4.7
- TEK (TEK receptor tyrosine kinase): biochemical pActivity 4.6
- AURKA (aurora kinase A): biochemical pActivity 5.82
- AURKB (aurora kinase B): biochemical pActivity 7.34
- KDR (kinase insert domain receptor): biochemical pActivity 8.89
- LCK (LCK proto-oncogene, Src family tyrosine kinase): biochemical pActivity 5.92

Compound: PD082045
